# sulfur compound catabolic process

Organism: Saccharomyces cerevisiae S288C
Source: Gene Ontology annotations
Aspect: biological process
Evidence codes: IBA biological aspect of ancestor; IMP mutant phenotype

The chemical reactions and pathways resulting in the breakdown of compounds that contain sulfur, such as the amino acids methionine and cysteine or the tripeptide glutathione.

Genes annotated directly (1):
- JLP1 (sulfonate dioxygenase): involved in, IMP PMID:10482536; IBA

Further genes annotated to more specific terms (17):
ARO10 CIT1 DUG1 DUG2 DUG3 ECM38 GCG1 IRC7 LAP3 LSC1 LSC2 OXP1 PCD1 SAM2 SCS3 THI20 YFT2

Identifier: GO:0044273
Synonyms: sulfur compound breakdown; sulfur compound catabolism; sulfur compound degradation
Parent terms: is a sulfur compound metabolic process; is a catabolic process
Child terms with annotated genes: sulfur amino acid catabolic process (4); glutathione catabolic process (6); coenzyme A catabolic process (1); fatty-acyl-CoA catabolic process (2); thiamine-containing compound catabolic process (1); alkanesulfonate catabolic process (1); acetyl-CoA catabolic process (1); succinyl-CoA catabolic process (2)
